Mesenchymal cell, Blood, Non-small Cell Lung Cancer
Mus musculus, CellMarker 2.0

Cell Ontology: CL:0008019
Papers: Tumorigenic circulating tumor cells from xenograft mouse models of non-metastatic NSCLC patients reveal distinct single cell heterogeneity and drug responses. Molecular cancer 2022 (PMID 35279152)
Tissue: Blood
Condition: Non-small Cell Lung Cancer

Marker genes (7):
- Col1a1 (collagen, type I, alpha 1): experiment (PMID 35279152)
- Tuba1a (tubulin, alpha 1A): experiment (PMID 35279152)
- Lgals1 (lectin, galactose binding, soluble 1): experiment (PMID 35279152)
- Col3a1 (collagen, type III, alpha 1): experiment (PMID 35279152)
- Sparc (secreted acidic cysteine rich glycoprotein): experiment (PMID 35279152)
- Col1a2 (collagen, type I, alpha 2): experiment (PMID 35279152)
- Marcks (myristoylated alanine rich protein kinase C substrate): experiment (PMID 35279152)
